p,p'-DDE
Homo sapiens, DSigDB

Evidence: ChEMBL activity

Targets (1):
- CYP3A4 (cytochrome P450 family 3 subfamily A member 4): Potency 7943.3 nM
